Organism: Rattus norvegicus
Source: Rat Genome Database disease ontology annotations
Evidence codes: ISO sequence orthology

Genes annotated directly (32):
- Asxl3 (ASXL transcriptional regulator 3): ISO from ClinVar PMID:25741868
- Cep120 (centrosomal protein 120): ISO from ClinVar PMID:25741868
- Chd4 (chromodomain helicase DNA binding protein 4): ISO from ClinVar PMID:25741868
- Col4a4 (collagen type IV alpha 4 chain): ISO from ClinVar PMID:25741868
- Col4a5 (collagen type IV alpha 5 chain): ISO from ClinVar PMID:12028435
- Eya1 (EYA transcriptional coactivator and phosphatase 1): ISO from ClinVar PMID:28492532
- Fat1 (FAT atypical cadherin 1): ISO from ClinVar PMID:25741868
- Gba1 (glucosylceramidase beta 1): ISO from ClinVar PMID:10079102
- Haao (3-hydroxyanthranilate 3,4-dioxygenase): ISO from ClinVar PMID:25741868
- Hnf1b (HNF1 homeobox B): ISO from ClinVar PMID:12148114
- Kat6b (lysine acetyltransferase 6B): ISO from ClinVar PMID:25741868
- Kmo (kynurenine 3-monooxygenase): ISO from ClinVar PMID:25741868
- Kynu (kynureninase): ISO from ClinVar PMID:25741868
- Ldlr (low density lipoprotein receptor): ISO from ClinVar PMID:10978268
- Lztr1 (leucine zipper like post translational regulator 1): ISO from ClinVar PMID:24362817
- Mefv (MEFV innate immunity regulator, pyrin): ISO from ClinVar PMID:10090880
- Pax2 (paired box 2): ISO from ClinVar PMID:25741868
- Pik3ca (phosphatidylinositol-4,5-bisphosphate 3-kinase, catalytic subunit alpha): ISO from ClinVar PMID:27631024
- Pkd1 (polycystin 1, transient receptor potential channel interacting): ISO from ClinVar PMID:25741868
- Pkhd1 (PKHD1 ciliary IPT domain containing fibrocystin/polyductin): ISO from ClinVar PMID:25741868
- Prmt7 (protein arginine methyltransferase 7): ISO from ClinVar PMID:25741868
- Ptch1 (patched 1): ISO from ClinVar PMID:25637381
- Pus7 (pseudouridine synthase 7): ISO from ClinVar PMID:25741868
- Ret (ret proto-oncogene): ISO PMID:18820179
- Tapt1 (transmembrane anterior posterior transformation 1): ISO from ClinVar PMID:25741868
- Tmco1 (transmembrane and coiled-coil domains 1): ISO from ClinVar PMID:20018682
- Tmem67 (transmembrane protein 67): ISO from ClinVar PMID:20232449
- Trio (trio Rho guanine nucleotide exchange factor): ISO from ClinVar PMID:25741868
- Trip12 (thyroid hormone receptor interactor 12): ISO from ClinVar PMID:25741868
- Ube3b (ubiquitin protein ligase E3B): ISO from ClinVar PMID:25741868
- Umod (uromodulin): ISO from ClinVar PMID:25741868
- Wbp11 (WW domain binding protein 11): ISO from ClinVar PMID:25741868

Genes annotated directly: ISO from ClinVar (5):
- Nuf2 (NUF2 component of NDC80 kinetochore complex)
- Cd46 (CD46 molecule)
- Ren (renin)
- Clcn5 (Cl-/H+ antiporter 5)
- Foxd2 (forkhead box D2)

Further genes annotated to more specific terms (1):
- Bcl2 (BCL2, apoptosis regulator)

Disease: renal hypoplasia
A kidney disease that is characterized by abnormally small kidneys with normal morphology and reduced number of nephrons.
Identifier: DOID:0080204
Parent terms: is a kidney disease; is a Renal and Mullerian Duct Hypoplasia
Child terms with annotated genes: oligomeganephronia (1)
